Relations of Homo sapiens EBLN1 in curated interaction databases, through Pathway Commons

EBLN1 interacts with RNF123 (BioGRID) [PMID 29676528]; STAG2 (IntAct/BioGRID) [PMID 30021884]; TTN (IntAct/BioGRID) [PMID 30021884].